semilunar valve regurgitation
Mus musculus (genes given as human orthologs), Harmonizome dataset MPO Gene-Phenotype Associations

the backward reflux of blood through the semilunar valve(s), due to insufficiency caused by disease, aging or congenital malformation (Mammalian Phenotype Ontology, MP_0006049)

Link: http://www.informatics.jax.org/searches/Phat.cgi?id=MP:0006049
Set type: phenotype
Association: gene-phenotype associations from phenotyping studies of knockout mice
Measurement: association by various assays depending on phenotype

Genes (9):
- MUS81 (MUS81 structure-specific endonuclease subunit)
- SEMA3C (semaphorin 3C)
- IDUA (alpha-L-iduronidase)
- NFATC1 (nuclear factor of activated T cells 1)
- EGFR (epidermal growth factor receptor)
- LOX (lysyl oxidase)
- GJA1 (gap junction protein alpha 1)
- KLF3 (KLF transcription factor 3)
- PLCE1 (phospholipase C epsilon 1)
